Organism: Danio rerio
Source: FishEnrichr library GO Biological Process GeneRIF
Set type: genes linked to the term through PubMed papers that mention both

Genes (10):
chd7, sox10, tp53, adgrg1, prnpa, gna12a, ascl1b, gle1, rtn4b, gna13a

Set: Schwann cell differentiation (GO:0014037)
